# ACTH-secreting pituitary adenoma

Organism: Mus musculus
Source: Alliance of Genome Resources disease annotations
Evidence codes: IEA electronic annotation

A functioning pituitary adenoma that characterized by excess cortisol a primary cause of Cushing's syndrome.

Associated genes (2):
- Avpr1b (arginine vasopressin receptor 1B): marker via orthology, IEA based on AVPR1B (Hsa)
- Usp8 (ubiquitin specific peptidase 8): implicated via orthology, IEA based on USP8 (Hsa)

Identifier: DOID:7004
Synonyms: ACTH Producing Pituitary Adenoma; ACTH-producing pituitary adenomas; ACTH-Secreting Pituitary Adenomas; Corticotroph Adenoma; Corticotroph Adenomas; corticotropinoma
Parent terms: is a functioning pituitary adenoma
